Organism: Rattus norvegicus
Source: Rat Genome Database disease ontology annotations
Evidence codes: ISO sequence orthology

Genes annotated directly (1):
- Polg2 (DNA polymerase gamma 2, accessory subunit): ISO from CTD; ISO from OMIM; ISO from ClinVar PMID:25741868

Disease: autosomal dominant progressive external ophthalmoplegia with mitochondrial DNA deletions 4
A chronic progressive external ophthalmoplegia that has material basis in heterozygous mutation in the POLG2 gene on chromosome 17q23.3.
Identifier: DOID:0111525
Synonyms: PEOA4; progressive external ophthalmoplegia, autosomal dominant 4
Parent terms: is a autosomal dominant disease; is a chronic progressive external ophthalmoplegia
